# 21984899

Organism: Mus musculus
Source: miEAA, miRBase Pubmed precursor

microRNAs (3):
- mmu-mir-344i
- mmu-mir-5709
- mmu-mir-5710
